Organism: Mus musculus
Source: TFLink, small- and large-scale evidence (part 1 of 3)

Targets (10897):
1110004F10Rik, 1500011B03Rik, 1600014C23Rik, 1700001K19Rik, 1700001O22Rik, 1700010I14Rik, 1700020L13Rik, 1700056E22Rik, 1700064H15Rik, 1700102P08Rik, 1810010H24Rik, 1810024B03Rik, 1810049J17Rik, 1810062G17Rik, 2010315B03Rik, 2210016L21Rik, 2210418O10Rik, 2310009B15Rik, 2310022A10Rik, 2310033P09Rik, 2310057M21Rik, 2310061I04Rik, 2410002F23Rik, 2510039O18Rik, 2610008E11Rik,
2610021A01Rik, 2700049A03Rik, 2810021J22Rik, 2810408A11Rik, 3110001I22Rik, 3110070M22Rik, 4930404H24Rik, 4930408O17Rik, 4930442H23Rik, 4930447C04Rik, 4930507D05Rik, 4930519P11Rik, 4930522L14Rik, 4930523C07Rik, 4930524J08Rik, 4930544D05Rik, 4930555F03Rik, 4930558K02Rik, 4930579F01Rik, 4931422A03Rik, 4933406P04Rik, 4933408J17Rik, 4933415A04Rik, 4933424G06Rik, 4933427D14Rik,
4933430I17Rik, 5530401A14Rik, 5730522E02Rik, 6330409D20Rik, 6430548M08Rik, 6430550D23Rik, 6820408C15Rik, 7530416G11Rik, 8030441M13Rik, 9030612E09Rik, 9130230L23Rik, 9430015G10Rik, 9530068E07Rik, A130057D12Rik, A230052G05Rik, A330017A19Rik, A430033K04Rik, A4galt, A730061H03Rik, A730071L15Rik, A930002H24Rik, A930003A15Rik, A930004D18Rik, A930033H14Rik, AA474408,
Aaas, Aacs, Aagab, Aak1, Aamdc, Aamp, Aanat, Aar2, Aard, Aars1, Aars2, Aarsd1, Aasdh, Aasdhppt, Aatf, Aatk, Abat, Abca1, Abca17, Abca2, Abca3, Abca4, Abca5, Abca6, Abca7,
Abca8b, Abcb10, Abcb11, Abcb1b, Abcb6, Abcb7, Abcb8, Abcc1, Abcc10, Abcc3, Abcc4, Abcc5, Abcd1, Abcd2, Abcd3, Abcd4, Abce1, Abcf1, Abcf2, Abcf3, Abcg1, Abcg2, Abcg8, Abhd10, Abhd11,
Abhd12, Abhd13, Abhd14b, Abhd15, Abhd16a, Abhd17a, Abhd17b, Abhd17c, Abhd18, Abhd4, Abhd5, Abhd8, Abi1, Abi2, Abi3, Abi3bp, Abitram, Abl1, Abl2, Ablim1, Ablim2, Abr, Abracl, Abraxas1, Abraxas2,
Abt1, Abtb1, Abtb2, Abtb3, Acaa1a, Acaa2, Acaca, Acad10, Acad11, Acad12, Acad8, Acad9, Acadl, Acadm, Acads, Acadsb, Acadvl, Acap2, Acap3, Acat1, Acat2, Acbd3, Acbd4, Acbd5, Acbd6,
Accs, Accsl, Acd, Acer2, Acer3, Ache, Acin1, Ackr1, Ackr3, Ackr4, Acly, Aco1, Aco2, Acod1, Acot1, Acot13, Acot2, Acot7, Acot8, Acot9, Acox1, Acox3, Acp1, Acp2, Acp3,
Acp6, Acsf2, Acsf3, Acsl1, Acsl3, Acsl6, Acsm5, Acss1, Acss2, Acta2, Actb, Actg1, Actl6a, Actl6b, Actn1, Actn2, Actn3, Actn4, Actr10, Actr1a, Actr1b, Actr2, Actr3, Actr3b, Actr6,
Actr8, Acvr1, Acvr1b, Acvr2a, Acvr2b, Acvrl1, Acy1, Acyp1, Ada, Adad1, Adam11, Adam15, Adam17, Adam22, Adam23, Adam28, Adam32, Adam39, Adam5, Adam9, Adamts1, Adamts10, Adamts14, Adamts15, Adamts17,
Adamts3, Adamts4, Adamtsl2, Adamtsl4, Adamtsl5, Adap1, Adar, Adarb1, Adck1, Adck2, Adck5, Adcy1, Adcy10, Adcy5, Adcy7, Add1, Add3, Adgra2, Adgra3, Adgrb3, Adgre5, Adgrg5, Adgrg6, Adgrl1, Adgrl2,
Adgrv1, Adh1, Adh5, Adh6a, Adh6b, Adi1, Adipor1, Adipor2, Adk, Adm2, Adnp, Ado, Adora2b, Adpgk, Adprh, Adprs, Adra1b, Adrm1, Adsl, Adss1, Adss2, Aebp1, Aebp2, Aen, Afap1,
Afap1l1, Afdn, Aff1, Aff4, Afg1l, Afg2a, Afg3l1, Afmid, Aga, Agap1, Agap2, Agap3, Agbl3, Agbl5, Agfg1, Agfg2, Aggf1, Agk, Agl, Ago1, Ago2, Ago3, Ago4, Agpat1, Agpat2,
Agpat3, Agpat4, Agpat5, Agps, Agrn, Agrp, Agt, Agtpbp1, Agtrap, Ahctf1, Ahcyl1, Ahcyl2, Ahdc1, Ahi1, Ahnak, Ahsa1, Ahsa2, AI854703, AI987944, Aicda, Aida, Aif1, Aifm1, Aig1, Aim2,
Aimp1, Aimp2, Aip, Airim, Ajm1, Ajuba, Ak1, Ak2, Ak3, Ak4, Ak5, Ak6, Ak8, Ak9, Akain1, Akap1, Akap10, Akap11, Akap12, Akap13, Akap7, Akap8, Akap8l, Akap9, Akip1,
Akirin1, Akirin2, Aknad1, Akr1a1, Akr1b10, Akr1c13, Akr1c14, Akr1c19, Akr7a5, Akt1, Akt1s1, Akt2, Akt3, Aktip, Alad, Alas1, Alcam, Aldh16a1, Aldh18a1, Aldh1a1, Aldh1a3, Aldh1b1, Aldh1l1, Aldh1l2, Aldh3a2,
Aldh3b1, Aldh3b2, Aldh4a1, Aldh5a1, Aldh6a1, Aldh7a1, Aldob, Alg1, Alg10, Alg11, Alg12, Alg13, Alg14, Alg2, Alg3, Alg5, Alg6, Alg8, Alg9, Alkbh1, Alkbh3, Alkbh4, Alkbh5, Alkbh6, Alkbh7,
Alkbh8, Alox12, Alox12e, Alpk1, Alpk3, Als2, Als2cl, Alx1, Alyref, Alyref2, Amacr, Ambra1, Amd1, Amdhd2, Amer1, Amfr, Ammecr1, Ammecr1l, Amn1, Amotl1, Amotl2, Ampd2, Ampd3, Amt, Amz1,
Amz2, Anapc1, Anapc10, Anapc11, Anapc13, Anapc15, Anapc16, Anapc4, Anapc5, Anapc7, Ang2, Angel1, Angel2, Angptl2, Angptl4, Ank1, Ank2, Ank3, Ankef1, Ankfy1, Ankhd1, Ankib1, Ankle1, Ankle2, Ankmy1,
Ankmy2, Ankra2, Ankrd10, Ankrd12, Ankrd13a, Ankrd13c, Ankrd13d, Ankrd16, Ankrd17, Ankrd23, Ankrd24, Ankrd26, Ankrd27, Ankrd28, Ankrd35, Ankrd37, Ankrd39, Ankrd40, Ankrd42, Ankrd45, Ankrd46, Ankrd50, Ankrd52, Ankrd54, Ankrd6,
Ankrd9, Anks1, Anks3, Anks6, Ankzf1, Anln, Ano1, Ano10, Ano4, Ano6, Ano7, Ano9, Anp32a, Anp32b, Anp32e, Antkmt, Antxr1, Antxr2, Anxa11, Anxa2, Anxa3, Anxa4, Anxa5, Anxa6, Anxa9,
Aoc1, Aoc3, Aox4, Ap1ar, Ap1g1, Ap1g2, Ap1m1, Ap1s1, Ap1s2, Ap2a1, Ap2a2, Ap2b1, Ap2m1, Ap2s1, Ap3b1, Ap3d1, Ap3m1, Ap3m2, Ap3s1, Ap3s2, Ap4b1, Ap4e1, Ap4m1, Ap5b1, Ap5m1,
Ap5s1, Ap5z1, Apaf1, Apba1, Apba2, Apba3, Apbb1, Apbb2, Apbb3, Apc, Apc2, Apcdd1, Apeh, Apex1, Apex2, Aph1a, Aph1b, Aph1c, Api5, Apip, Apln, Aplp1, Aplp2, Apmap, Apobec1,
Apobec3, Apobr, Apoc1, Apod, Apoe, Apoh, Apoo, Apool, App, Appl1, Appl2, Aprt, Aptx, Aqp1, Aqp3, Aqp7, Aqp8, Aqr, Araf, Arap1, Arap2, Arcn1, Arel1, Arf1, Arf2,
Arf3, Arf4, Arf6, Arfgap1, Arfgap2, Arfgap3, Arfgef1, Arfgef2, Arfip1, Arfip2, Arfrp1, Arglu1, Arhgap1, Arhgap10, Arhgap11a, Arhgap12, Arhgap17, Arhgap18, Arhgap19, Arhgap21, Arhgap22, Arhgap23, Arhgap26, Arhgap27, Arhgap28,
Arhgap29, Arhgap31, Arhgap32, Arhgap33, Arhgap39, Arhgap4, Arhgap42, Arhgap44, Arhgap8, Arhgdia, Arhgdib, Arhgef1, Arhgef10, Arhgef10l, Arhgef11, Arhgef12, Arhgef15, Arhgef16, Arhgef17, Arhgef18, Arhgef19, Arhgef2, Arhgef25, Arhgef28, Arhgef3,
Arhgef37, Arhgef39, Arhgef4, Arhgef5, Arhgef6, Arhgef7, Arhgef9, Arid1a, Arid1b, Arid2, Arid3a, Arid3b, Arid4a, Arid4b, Arid5a, Arid5b, Arih1, Arih2, Ark2c, Ark2n, Arl1, Arl10, Arl13b, Arl14, Arl15,
Arl16, Arl2, Arl2bp, Arl3, Arl4a, Arl4c, Arl4d, Arl5a, Arl5b, Arl5c, Arl6, Arl6ip1, Arl6ip4, Arl6ip5, Arl6ip6, Arl8a, Armc1, Armc3, Armc6, Armc7, Armc8, Armc9, Armcx1, Armcx2, Armcx4,
Armcx5, Armcx6, Armh1, Armh3, Armh4, Arnt, Arnt2, Arpc1a, Arpc1b, Arpc2, Arpc3, Arpc4, Arpc5, Arpc5l, Arpin, Arpp19, Arrb1, Arrb2, Arrdc1, Arrdc2, Arrdc3, Arrdc4, Arsa, Arsi, Art3,
Art5, Artn, Arv1, Arvcf, Asah1, Asap1, Asap2, Asap3, Asb1, Asb13, Asb15, Asb3, Asb6, Asb7, Asb8, Ascc1, Ascc2, Ascc3, Asf1a, Asgr1, Ash1l, Ash2l, Asic3, Asl, Asns,
Asnsd1, Asph, Asphd1, Asphd2, Aspscr1, Asrgl1, Ass1, Astn1, Asxl1, Asxl2, Asxl3, Atad1, Atad2, Atad2b, Atad3a, Atad5, Atat1, Atcay, Ate1, Atf1, Atf2, Atf3, Atf5, Atf6, Atf6b,
Atf7, Atf7ip, Atg10, Atg101, Atg12, Atg13, Atg14, Atg16l1, Atg16l2, Atg2a, Atg2b, Atg4a, Atg4b, Atg4c, Atg4d, Atg5, Atg7, Atg9a, Atl1, Atl2, Atl3, Atm, Atmin, Atn1, Atoh1,
Atoh8, Atosa, Atosb, Atox1, Atp10a, Atp10d, Atp11a, Atp11b, Atp11c, Atp13a1, Atp13a2, Atp13a5, Atp1a1, Atp1a2, Atp1a4, Atp1b1, Atp1b2, Atp1b3, Atp2a2, Atp2b1, Atp2b2, Atp2c1, Atp2c2, Atp5f1a, Atp5f1b,
Atp5f1c, Atp5f1d, Atp5f1e, Atp5if1, Atp5mc1, Atp5mc2, Atp5mc3, Atp5mf, Atp5mg, Atp5mj, Atp5mk, Atp5pb, Atp5pd, Atp5pf, Atp5po, Atp6ap1, Atp6ap2, Atp6v0a1, Atp6v0a4, Atp6v0c, Atp6v0d1, Atp6v1b2, Atp6v1c1, Atp6v1d, Atp6v1e1,
Atp6v1f, Atp7a, Atp7b, Atp8a1, Atp8a2, Atp8b1, Atp8b2, Atp9a, Atpaf1, Atpaf2, Atpsckmt, Atr, Atraid, Atrip, Atrn, Atrnl1, Atxn1, Atxn1l, Atxn2, Atxn2l, Atxn3, Atxn7, Atxn7l1, Atxn7l2, Atxn7l3,
Atxn7l3b, AU040320, AU041133, Auh, Aunip, Aup1, Aurka, Aurkaip1, Auts2, Aven, Avl9, Avpi1, Avpr2, AW146154, AW554918, Axdnd1, Axin1, Axin2, Axl, Azi2, Azin1, Azin2, B230307C23Rik, B3galnt1, B3galt4,
B3galt6, B3gat1, B3glct, B3gnt3, B430218F22Rik, B4galnt1, B4galnt2, B4galnt3, B4galt1, B4galt2, B4galt3, B4galt5, B4galt6, B4galt7, B4gat1, B9d1, B9d2, Babam1, Babam2, Bacc1, Bace1, Bach2, Bad, Bag1, Bag2,
Bag3, Bag4, Bag5, Bag6, Bahcc1, Baiap2, Baiap2l1, Baiap2l2, Bambi, Banf1, Banp, Bap1, Bard1, Barhl1, Barhl2, Barx1, Basp1, Batf2, Batf3, Bax, Baz1b, Baz2a, Baz2b, BB014433, Bbc3,
Bbip1, Bbs1, Bbs2, Bbs4, Bbs5, Bbs7, Bbx, BC024978, BC025920, BC029722, BC034090, BC049762, BC106179, Bcam, Bcap29, Bcap31, Bcar1, Bcar3, Bcas2, Bcas3, Bcat1, Bcat2, Bccip, Bcdin3d, Bche,
Bckdha, Bckdhb, Bckdk, Bcl10, Bcl11b, Bcl2, Bcl2l1, Bcl2l11, Bcl2l12, Bcl2l13, Bcl2l2, Bcl3, Bcl6, Bcl7a, Bcl7b, Bcl7c, Bcl9, Bclaf1, Bclaf3, Bcor, Bcorl1, Bcs1l, Bdkrb2, Becn1, Begain,
Bend5, Bend6, Bend7, Best1, Bet1, Bet1l, Bfar, Bfsp2, Bhlhe40, Bhlhe41, Bhmt2, Bicc1, Bicd1, Bicd2, Bicdl1, Bicra, Bin3, Birc2, Birc3, Birc5, Birc6, Birc7, Bivm, Blcap, Blmh,
Blnk, Bloc1s1, Bloc1s2, Bloc1s3, Bloc1s4, Bloc1s5, Bloc1s6, Bltp1, Bltp3a, Bltp3b, Blvra, Bmal1, Bmal2, Bmf, Bmi1, Bmp1, Bmp2, Bmp2k, Bmp6, Bmp8b, Bmper, Bmpr1a, Bmpr1b, Bmpr2, Bms1,
Bmyc, Bnc2, Bnip1, Bnip2, Bnip3, Bnip3l, Boc, Bod1, Bola1, Bola2, Bola3, Bop1, Bora, Borcs6, Borcs7, Bphl, Bpifb5, Bpnt1, Bpnt2, Bptf, Braf, Brap, Brat1, Brca1, Brca2,
Brcc3, Brd1, Brd10, Brd2, Brd3, Brd4, Brd7, Brd8, Brd9, Brdt, Brf1, Brf2, Bricd5, Brinp2, Brinp3, Brip1, Brix1, Brme1, Brms1, Brms1l, Brox, Brpf1, Brpf3, Brsk2, Brwd1,
Brwd3, Bscl2, Bsdc1, Bsg, Bsn, Btaf1, Btbd1, Btbd10, Btbd19, Btbd2, Btbd3, Btbd6, Btbd8, Btbd9, Btd, Btf3, Btf3l4, Btg1, Btg2, Btn2a2, Btrc, Bub1b, Bub3, Bud13, Bud23,
Bud31, Bysl, Bzw1, Bzw2, C130050O18Rik, C1d, C1galt1, C1galt1c1, C1qbp, C1ql2, C1qtnf1, C1qtnf6, C1qtnf7, C1ra, C1rl, C2, C2cd2, C2cd2l, C2cd3, C2cd4a, C2cd5, C730034F03Rik, C8g, C9, Ca12,
Ca14, Ca2, Ca3, Ca5b, Ca7, Ca9, Caap1, Cab39, Cab39l, Cables2, Cabp1, Cabyr, Cachd1, Cacna1b, Cacna1c, Cacna1e, Cacna1g, Cacna1s, Cacna2d1, Cacna2d2, Cacna2d3, Cacnb1, Cacnb2, Cacnb3, Cacnb4,
Cacng2, Cacng3, Cactin, Cacul1, Cacybp, Cad, Cadm1, Cadm3, Cadps2, Cage1, Calca, Calcoco1, Calcrl, Cald1, Calhm2, Calhm5, Calm1, Calm2, Calm3, Calml4, Calr, Calr3, Calr4, Calu, Camk1,
Camk1d, Camk2a, Camk2b, Camk2d, Camk2g, Camkk1, Camkk2, Camkmt, Camkv, Caml, Camsap1, Camsap2, Camsap3, Camta1, Camta2, Cand1, Cand2, Cant1, Canx, Cap1, Cap2, Capn1, Capn10, Capn15, Capn2,
Capn5, Capn6, Capn7, Capns1, Caprin1, Caprin2, Capsl, Capza1, Capza2, Capzb, Card19, Card6, Carf, Carhsp1, Carinh, Carm1, Carmil3, Carnmt1, Cars1, Cars2, Casc3, Casd1, Caskin1, Caskin2, Casp2,
Casp3, Casp4, Casp7, Casp8ap2, Casp9, Casq2, Cass4, Cast, Castor1, Castor2, Casz1, Cat, Catip, Catsper2, Catspere2, Catsperg1, Cav1, Cav2, Cavin1, Cavin2, Cavin3, Cavin4, Cbarp, Cbfa2t2, Cbl,
Cbll1, Cbln3, Cbr1, Cbr3, Cbr4, Cbs, Cbx1, Cbx2, Cbx4, Cbx5, Cbx6, Cbx8, Cby1, Cc2d1a, Cc2d2a, Ccar1, Ccar2, Ccdc102a, Ccdc107, Ccdc110, Ccdc112, Ccdc116, Ccdc117, Ccdc12, Ccdc120,
Ccdc124, Ccdc126, Ccdc127, Ccdc13, Ccdc137, Ccdc138, Ccdc14, Ccdc141, Ccdc146, Ccdc148, Ccdc15, Ccdc150, Ccdc157, Ccdc158, Ccdc162, Ccdc163, Ccdc167, Ccdc17, Ccdc171, Ccdc174, Ccdc18, Ccdc180, Ccdc186, Ccdc192, Ccdc24,
Ccdc25, Ccdc28a, Ccdc28b, Ccdc30, Ccdc32, Ccdc33, Ccdc34, Ccdc39, Ccdc40, Ccdc47, Ccdc50, Ccdc51, Ccdc57, Ccdc59, Ccdc6, Ccdc61, Ccdc62, Ccdc63, Ccdc66, Ccdc69, Ccdc71, Ccdc71l, Ccdc73, Ccdc74a, Ccdc77,
Ccdc78, Ccdc80, Ccdc83, Ccdc85b, Ccdc86, Ccdc87, Ccdc88a, Ccdc88b, Ccdc89, Ccdc9, Ccdc92, Ccdc97, Ccl2, Ccl25, Ccl28, Ccl9, Ccm2, Ccn1, Ccn2, Ccn3, Ccn4, Ccna2, Ccnb1, Ccnb2, Ccnc,
Ccnd1, Ccnd3, Ccndbp1, Ccne1, Ccne2, Ccnf, Ccng1, Ccng2, Ccnh, Ccni, Ccnjl, Ccnk, Ccnl1, Ccnl2, Ccno, Ccnq, Ccnt1, Ccnt2, Ccnyl1, Ccp110, Ccpg1, Ccs, Ccsap, Ccser1, Ccser2,
Cct2, Cct3, Cct4, Cct5, Cct6b, Cct7, Cct8, Ccz1, Cd109, Cd151, Cd164, Cd1d1, Cd2, Cd200, Cd200l1, Cd22, Cd276, Cd2ap, Cd2bp2, Cd320, Cd55, Cd63, Cd68, Cd81, Cd82,
Cd83, Cd9, Cdadc1, Cdan1, Cdc123, Cdc14a, Cdc14b, Cdc16, Cdc20, Cdc20b, Cdc23, Cdc25a, Cdc25b, Cdc25c, Cdc26, Cdc27, Cdc34, Cdc37, Cdc37l1, Cdc40, Cdc42, Cdc42bpa, Cdc42bpb, Cdc42bpg, Cdc42ep3,
Cdc42ep4, Cdc42se1, Cdc42se2, Cdc45, Cdc50a, Cdc50b, Cdc5l, Cdc6, Cdc7, Cdc73, Cdca2, Cdca3, Cdca4, Cdca5, Cdca7, Cdca8, Cdcp1, Cdh10, Cdh11, Cdh13, Cdh23, Cdh24, Cdh4, Cdh5, Cdh6,
Cdhr1, Cdhr18, Cdhr4, Cdin1, Cdip1, Cdipt, Cdiptos, Cdk1, Cdk10, Cdk11b, Cdk12, Cdk13, Cdk14, Cdk16, Cdk17, Cdk18, Cdk19, Cdk2, Cdk20, Cdk2ap1, Cdk2ap2, Cdk4, Cdk5, Cdk5r1, Cdk5r2,
Cdk5rap1, Cdk5rap2, Cdk5rap3, Cdk6, Cdk7, Cdk8, Cdk9, Cdkal1, Cdkl3, Cdkl5, Cdkn1a, Cdkn1b, Cdkn2a, Cdkn2aip, Cdkn2b, Cdkn2c, Cdkn2d, Cdnf, Cdon, Cdpf1, Cdr2, Cdr2l, Cds1, Cds2, Cdt1,
Cdv3, Cdx1, Cdyl, Cdyl2, Cebpa, Cebpg, Cebpz, Cebpzos, Cecr2, Celf2, Celf3, Celf5, Celf6, Celsr1, Celsr2, Cemip, Cemip2, Cenpb, Cenpc1, Cenpe, Cenpf, Cenph, Cenpi, Cenpk, Cenpl,
Cenpm, Cenpn, Cenpp, Cenps, Cenpt, Cenpu, Cenpv, Cep104, Cep112, Cep120, Cep126, Cep128, Cep135, Cep152, Cep164, Cep170, Cep170b, Cep19, Cep192, Cep250, Cep290, Cep295, Cep350, Cep44, Cep55,
Cep57, Cep57l1, Cep63, Cep68, Cep76, Cep78, Cep83, Cep85, Cep89, Cep95, Cep97, Cept1, Cer1, Cercam, Cerk, Cerkl, Cers2, Cers4, Cers5, Cers6, Cert1, Ces1g, Ces2c, Cfap119, Cfap157,
Cfap20, Cfap20dc, Cfap210, Cfap251, Cfap263, Cfap298, Cfap300, Cfap36, Cfap410, Cfap45, Cfap46, Cfap52, Cfap53, Cfap54, Cfap57, Cfap61, Cfap69, Cfap77, Cfap97, Cfdp1, Cfi, Cfl1, Cfl2, Cflar, Cfp,
Cgas, Cggbp1, Cgn, Cgnl1, Cgrrf1, Chac1, Chac2, Chad, Chadl, Chaf1a, Chaf1b, Champ1, Chchd1, Chchd2, Chchd2l2, Chchd3, Chchd4, Chchd5, Chchd6, Chchd7, Chd1, Chd2, Chd3, Chd4, Chd5,
Chd6, Chd7, Chd8, Chd9, Chdh, Chek1, Chek2, Cherp, Chfr, Chic2, Chid1, Chka, Chkb, Chm, Chmp1a, Chmp2a, Chmp2b, Chmp3, Chmp4b, Chmp5, Chmp6, Chmp7, Chn1, Chordc1, Chp1,
Chp2, Chpf, Chpt1, Chrac1, Chrd, Chrna7, Chrna9, Chrnb1, Chrnb2, Chrnb4, Chrne, Chst1, Chst10, Chst11, Chst12, Chst14, Chst15, Chst3, Chst7, Chst8, Chsy1, Chsy3, Chtf18, Chtf8, Chtop,
Chuk, Churc1, Ciao1, Ciao2a, Ciao3, Ciapin1, Ciart, Cib1, Cib2, Cibar1, Cic, Cidea, Cilk1, Cilp2, Cimap2, Cinp, Cip2a, Cipc, Cirbp, Cirsr, Cisd2, Cisd3, Cish, Cit, Cited1,
Cited2, Ciz1, Ckap2, Ckap2l, Ckap4, Ckap5, Cklf, Cks1b, Cks2, Clasp1, Clasrp, Clba1, Clcc1, Clcf1, Clcn2, Clcn3, Clcn4, Clcn5, Clcn6, Clcn7, Clcnkb, Cldn12, Cldn15, Cldn16, Cldn3,
Cldn34c1, Cldn5, Cldn7, Cldnd1, Clec12a, Clec14a, Clec16a, Clec2d, Clhc1, Clic1, Clic4, Clint1, Clip1, Clip3, Clk1, Clk2, Clk4, Clmn, Clmp, Cln3, Cln6, Cln8, Clns1a, Clp1, Clpb,
Clpp, Clpsl2, Clptm1, Clptm1l, Clstn1, Clstn3, Cltc, Clu, Cluh, Clvs2, Clybl, Cmas, Cmbl, Cmc1, Cmc2, Cmip, Cmklr1, Cmklr2, Cmpk1, Cmpk2, Cmss1, Cmtm4, Cmtm6, Cmtm7, Cmtr1,
Cmtr2, Cmya5, Cnbd2, Cnbp, Cndp1, Cndp2, Cnep1r1, Cngb1, Cnih1, Cnih2, Cnih3, Cnih4, Cnn3, Cnnm3, Cnnm4, Cnot1, Cnot10, Cnot11, Cnot12, Cnot2, Cnot3, Cnot4, Cnot6, Cnot6l, Cnot7,
Cnot8, Cnot9, Cnp, Cnppd1, Cnpy1, Cnpy2, Cnpy3, Cnpy4, Cnst, Cntd1, Cntln, Cntn1, Cntnap2, Cntrl, Cntrob, Coa3, Coa5, Coa6, Coa7, Coa8, Coasy, Cobl, Cobll1, Cog1, Cog2,
Cog3, Cog4, Cog5, Cog6, Cog7, Cog8, Coil, Col12a1, Col13a1, Col15a1, Col16a1, Col18a1, Col19a1, Col1a1, Col24a1, Col27a1, Col3a1, Col4a3, Col4a4, Col5a1, Col5a3, Col6a1, Col6a2, Col6a5, Col6a6,
Col8a2, Col9a2, Colgalt1, Colgalt2, Commd1, Commd10, Commd1b, Commd2, Commd3, Commd4, Commd5, Commd6, Commd7, Commd9, Comt, Comtd1, Cop1, Copb1, Copb2, Copg1, Copg2, Coprs, Cops2, Cops4, Cops5,
Cops6, Cops7a, Cops7b, Cops8, Cops9, Copz1, Copz2, Coq10a, Coq10b, Coq2, Coq3, Coq4, Coq5, Coq6, Coq7, Coq8a, Coq8b, Coq9, Coro1a, Coro1b, Coro1c, Coro2a, Coro2b, Coro6, Coro7,
Cotl1, Cox10, Cox11, Cox14, Cox15, Cox16, Cox18, Cox19, Cox20, Cox4i1, Cox4i2, Cox5a, Cox5b, Cox5b-ps, Cox6a1, Cox6b1, Cox6c, Cox7a1, Cox7a2, Cox7a2l, Cox7b, Cox7c, Cox8a, Coxfa4, Coxfa4l3,
Cpap, Cpd, Cpe, Cpeb1, Cpeb2, Cpeb3, Cped1, Cplane1, Cpm, Cpne1, Cpne3, Cpne5, Cpne7, Cpne8, Cpped1, Cpsf1, Cpsf2, Cpsf3, Cpsf4, Cpsf4l, Cpsf6, Cpt1a, Cpt1b, Cpt1c, Cpt2,
Cr1l, Crabp1, Cracd, Cracr2a, Cradd, Cramp1, Crat, Crb1, Crbn, Crcp, Creb1, Creb3, Creb3l1, Creb3l2, Creb3l4, Creb5, Crebl2, Crebrf, Crebzf, Creg1, Creld1, Creld2, Crem, Crhr1, Crhr2,
Crim1, Crip1, Crip2, Cript, Cripto, Crispld2, Crk, Crkl, Crlf2, Crlf3, Crls1, Crmp1, Crnkl1, Crocc, Crot, Crtap, Crtc1, Crtc2, Crtc3, Cry1, Cry2, Cryba2, Crybb1, Crybg1, Crybg2,
Crygn, Cryl1, Cryz, Cryzl1, Cs, Csde1, Cse1l, Csf1, Csgalnact1, Csgalnact2, Csnk1a1, Csnk1d, Csnk1e, Csnk1g1, Csnk1g2, Csnk2a1, Csnk2a2, Csnk2b, Cspg4, Cspp1, Csrnp2, Csrp1, Csrp2, Cst3, Cstad,
Cstf1, Cstf2, Cstf2t, Cstf3, Ctbp1, Ctbp2, Ctbs, Ctc1, Ctcf, Ctdnep1, Ctdp1, Ctdsp1, Ctdsp2, Ctdspl, Ctdspl2, Ctf1, Cth, Ctif, Ctnna1, Ctnna3, Ctnnal1, Ctnnb1, Ctnnbip1, Ctnnd1, Ctns,
Ctps1, Ctps2, Ctr9, Ctsa, Ctsc, Ctsd, Ctsf, Ctsl, Ctsw, Cttn, Ctu1, Ctu2, Cuedc1, Cuedc2, Cul1, Cul3, Cul4a, Cul4b, Cul5, Cul7, Cul9, Cuta, Cutal, Cutc, Cwc15,
Cwc22, Cwc25, Cwc27, Cwf19l1, Cwf19l2, Cx3cl1, Cxcl12, Cxcl16, Cxcl5, Cxcr1, Cxcr4, Cxcr6, Cxxc1, Cxxc4, Cxxc5, Cyb561, Cyb561a3, Cyb561d1, Cyb561d2, Cyb5a, Cyb5b, Cyb5d1, Cyb5d2, Cyb5r1, Cyb5r2,
Cyb5r3, Cyb5r4, Cyb5rl, Cybc1, Cyc1, Cycs, Cyfip2, Cygb, Cyhr1, Cyld, Cyp1b1, Cyp20a1, Cyp26c1, Cyp27a1, Cyp2f2, Cyp2j6, Cyp2r1, Cyp2t4, Cyp39a1, Cyp46a1, Cyp4b1, Cyp4f13, Cyp4f16, Cyp4f17, Cyp4f37,
Cyp4v3, Cyp4x1, Cyp51, Cypt2, Cyren, Cyria, Cyrib, Cys1, Cysrt1, Cyth1, Cyth2, Cyth3, Czib, D16Ertd472e, D17H6S53E, D2hgdh, D3Ertd751e, D5Ertd579e, D630045J12Rik, D7Ertd443e, D8Ertd738e, D930020B18Rik, D930048N14Rik, Daam1, Dab2,
Dab2ip, Dach1, Dach2, Dact1, Dact3, Dad1, Dag1, Daglb, Dalrd3, Dand5, Dap, Dap3, Dapk1, Dapk2, Dapk3, Dapp1, Dars1, Dars2, Daxx, Dazap1, Dazap2, Dbf4, Dbh, Dbi, Dbil5,
Dbn1, Dbndd2, Dbnl, Dbp, Dbr1, Dcaf1, Dcaf10, Dcaf11, Dcaf13, Dcaf15, Dcaf17, Dcaf4, Dcaf5, Dcaf6, Dcaf7, Dcaf8, Dcakd, Dcbld1, Dcdc2a, Dchs1, Dclk1, Dclk2, Dclre1a, Dclre1b, Dcn,
Dcp1a, Dcp1b, Dcp2, Dcph1, Dcps, Dcst1, Dctd, Dctn1, Dctn2, Dctn3, Dctn4, Dctn5, Dctn6, Dctpp1, Dcun1d1, Dcun1d2, Dcun1d3, Dcun1d4, Dcun1d5, Dcxr, Dda1, Ddah2, Ddb1, Ddb2, Ddhd1,
Ddhd2, Ddi2, Ddias, Ddit3, Ddit4, Ddit4l, Ddo, Ddost, Ddr1, Ddrgk1, Ddt, Ddx1, Ddx10, Ddx11, Ddx17, Ddx18, Ddx19a, Ddx20, Ddx21, Ddx23, Ddx24, Ddx25, Ddx27, Ddx31, Ddx39a,
Ddx39b, Ddx3x, Ddx41, Ddx42, Ddx46, Ddx47, Ddx49, Ddx50, Ddx51, Ddx54, Ddx55, Ddx56, Ddx59, Ddx6, Ddx60, Deaf1, Decr1, Decr2, Dedd, Def6, Def8, Defb1, Defb2, Defb21, Degs1,
Degs2, Dek, Dennd10, Dennd11, Dennd1a, Dennd1b, Dennd1c, Dennd2a, Dennd2b, Dennd2c, Dennd2d, Dennd3, Dennd4a, Dennd4b, Dennd4c, Dennd5a, Dennd5b, Dennd6a, Denr, Depdc1b, Depdc5, Depdc7, Deptor, Dera, Derl1,
Derl2, Derpc, Des, Desi1, Desi2, Det1, Dexi, Dffa, Dffb, Dgat1, Dgat2, Dgcr2, Dgcr6, Dgcr8, Dgkd, Dgke, Dgkh, Dgki, Dgkq, Dgkz, Dglucy, Dguok, Dhcr24, Dhcr7, Dhdds,
Dhdh, Dhfr, Dhodh, Dhps, Dhrs1, Dhrs11, Dhrs13, Dhrs3, Dhrs4, Dhrs7, Dhrs7b, Dhx15, Dhx16, Dhx29, Dhx30, Dhx32, Dhx33, Dhx34, Dhx35, Dhx36, Dhx37, Dhx38, Dhx40, Dhx57, Dhx8,
Dhx9, Diablo, Diaph1, Diaph3, Dido1, Dimt1, Dio2, Dip2a, Dip2c, Dipk1a, Dipk1b, Dipk2a, Dis3, Dis3l, Disp2, Disp3, Dixdc1, Dkc1, Dkk3, Dkkl1, Dlat, Dlc1, Dld, Dlec1, Dleu7,
Dlg1, Dlg3, Dlg4, Dlg5, Dlgap4, Dlgap5, Dlk1, Dlk2, Dll1, Dlst, Dlx1, Dlx2, Dlx5, Dlx6, Dmac1, Dmac2, Dmac2l, Dmap1, Dmc1, Dmgdh, Dmpk, Dmrt3, Dmrta2, Dmrtb1, Dmtf1,
Dmtn, Dmwd, Dmxl1, Dmxl2, Dna2, Dnaaf1, Dnaaf10, Dnaaf19, Dnaaf4, Dnaaf5, Dnah10, Dnah11, Dnah14, Dnah17, Dnah2, Dnai1, Dnai2, Dnai4, Dnai7, Dnaja1, Dnaja3, Dnaja4, Dnajb1, Dnajb11, Dnajb12,
Dnajb13, Dnajb2, Dnajb4, Dnajb5, Dnajb6, Dnajb9, Dnajc1, Dnajc11, Dnajc12, Dnajc13, Dnajc15, Dnajc17, Dnajc18, Dnajc19, Dnajc2, Dnajc21, Dnajc24, Dnajc25, Dnajc27, Dnajc28, Dnajc3, Dnajc30, Dnajc4, Dnajc5, Dnajc6,
Dnajc7, Dnajc8, Dnajc9, Dnal4, Dnali1, Dnase1l2, Dnase2a, Dner, Dnhd1, Dnlz, Dnm1, Dnm1l, Dnm2, Dnm3, Dnmt1, Dnmt3a, Dnmt3b, Dnpep, Dnttip1, Dnttip2, Dock1, Dock11, Dock4, Dock5, Dock6,
Dock7, Dock8, Dock9, Dohh, Dok1, Dok2, Dok3, Dolk, Dolpp1, Donson, Dop1b, Dot1l, Dpagt1, Dpcd, Dpep1, Dpep2, Dpf1, Dpf2, Dpf3, Dph1, Dph3, Dph5, Dph6, Dpm1, Dpm2,
Dpm3, Dpp3, Dpp4, Dpp6, Dpp7, Dpp8, Dpp9, Dppa2, Dppa3, Dppa4, Dppa5a, Dpy19l1, Dpy19l4, Dpy30, Dpysl2, Dpysl3, Dpysl5, Dr1, Dram1, Dram2, Drap1, Drc1, Drc10, Drc12, Drc2,
Drc3, Drc8, Drd1, Drg1, Drg2, Drosha, Dscam, Dscc1, Dsel, Dsg2, Dsn1, Dst, Dstn, Dstyk, Dtd1, Dtd2, Dtl, Dtnb, Dtnbp1, Dtwd1, Dtwd2, Dtx1, Dtx2, Dtx3l, Dtx4,
Dtymk, Dus1l, Dus2, Dus4l, Dusp1, Dusp10, Dusp12, Dusp14, Dusp15, Dusp16, Dusp18, Dusp19, Dusp22, Dusp23, Dusp3, Dusp4, Dusp6, Dusp7, Dusp8, Dusp9, Dut, Duxf4, Dvl1, Dvl2, Dvl3,
Dxo, Dym, Dync1h1, Dync1i2, Dync1li2, Dync2h1, Dync2i1, Dync2li1, Dynll1, Dynll2, Dynlrb1, Dynlt1, Dynlt2b, Dyrk1a, Dyrk1b, Dyrk2, Dyrk3, Dysf, Dzank1, Dzip1, Dzip3, E030025P04Rik, E030030I06Rik, E130114P18Rik, E130116L18Rik,
E2f1, E2f3, E2f4, E2f5, E2f6, E2f7, E2f8, E4f1, Eaf1, Eaf2, Eapp, Ears2, Ebag9, Ebf1, Ebf2, Ebf3, Ebi3, Ebna1bp2, Ebp, Ebpl, Ecd, Ece1, Ece2, Ech1, Echdc1,
Echdc2, Echdc3, Echs1, Eci1, Eci2, Ecm1, Ecm2, Ecpas, Ecrg4, Ecscr, Ecsit, Ect2, Eda2r, Edc4, Eddm13, Edem1, Edem2, Edem3, Edf1, Edn1, Edrf1, Eed, Eef1a1, Eef1akmt1, Eef1akmt2,
Eef1akmt3, Eef1akmt4, Eef1b2, Eef1d, Eef1e1, Eef1g, Eef2, Eef2k, Eef2kmt, Eefsec, Eeig1, Eeig2, Eepd1, Efcab11, Efcab14, Efcab3, Efcab7, Efcab9, Efemp1, Efemp2, Efhb, Efhc1, Efhc2, Efl1, Efna1,
Efna2, Efnb1, Efnb2, Efnb3, Efr3a, Eftud2, Egf, Egfl7, Egflam, Egfr, Egln2, Egr1, Egr2, Egr3, Ehbp1, Ehbp1l1, Ehd1, Ehd3, Ehd4, Ehf, Ehhadh, Ehmt1, Ehmt2, Ei24, Eid1,
Eid2, Eid2b, Eif1, Eif1a, Eif1ad, Eif1ad7, Eif1ax, Eif1b, Eif2a, Eif2ak1, Eif2ak2, Eif2ak3, Eif2ak4, Eif2b1, Eif2b2, Eif2b3, Eif2b4, Eif2b5, Eif2d, Eif2s1, Eif2s2, Eif2s3x, Eif3a, Eif3b, Eif3d,
Eif3e, Eif3f, Eif3g, Eif3h, Eif3i, Eif3j1, Eif3j2, Eif3k, Eif3l, Eif3m, Eif4a1, Eif4a2, Eif4a3, Eif4b, Eif4e, Eif4e1b, Eif4e2, Eif4ebp1, Eif4ebp2, Eif4enif1, Eif4g1, Eif4g2, Eif4g3, Eif4h, Eif5,
Eif5a, Eif5a2, Eif5b, Eif6, Elac1, Elac2, Elapor1, Elavl2, Elavl4, Elf2, Elf3, Elf4, Elfn1, Elk1, Elk4, Ell, Ell2, Ell3, Elmo2, Elmo3, Elmod1, Elmod2, Elmod3, Eln, Eloa,
Elob, Eloc, Elof1, Elovl1, Elovl2, Elovl5, Elovl6, Elp1, Elp2, Elp4, Elp5, Elp6, Emb, Emc1, Emc2, Emc4, Emc7, Emc8, Emc9, Eme1, Eme2, Emg1, Emid1, Emilin1, Emilin2,
Emilin3, Eml1, Eml2, Eml3, Eml4, Eml5, Eml6, Emp3, Emsy, Emx2, Enah, Enc1, Endog, Endov, Engase, Enho, Enkd1, Enkur, Eno1, Eno2, Enoph1, Enpep, Enpp1, Enpp4, Ensa,
Entpd1, Entpd6, Entpd7, Entr1, Entrep1, Entrep2, Entrep3, Eny2, Eogt, Ep300, Ep400, Epas1, Epb41, Epb41l2, Epb41l4a, Epb41l4b, Epb41l5, Epc1, Epc2, Epcam, Epg5, Epha1, Epha2, Epha4, Epha6,
Epha7, Epha8, Ephb1, Ephb2, Ephb3, Ephx1, Ephx2, Ephx4, Epm2a, Epm2aip1, Epn1, Epn2, Epn3, Epo, Eppin, Eprs1, Eps15, Eps15l1, Eps8, Epsti1, Eral1, Eras, Erbb2, Erbb3, Erbin,
Erc1, Ercc1, Ercc2, Ercc3, Ercc4, Ercc5, Ercc6, Ercc6l, Ercc6l2, Ercc8, Erfe, Erg28, Ergic1, Ergic2, Ergic3, Erh, Eri1, Eri3, Erich5, Erlec1, Erlin1, Erlin2, Erln, Ermp1, Ern1,
Ero1a, Ero1b, Erp29, Errfi1, Esam, Esco1, Esco2, Esd, Esf1, Espl1, Espn, Esr1, Esr2, Esrp1, Esrp2, Esrra, Esrrb, Ess2, Esyt1, Esyt2, Esyt3, Etaa1, Etf1, Etfa, Etfb,
Etfbkmt, Etfdh, Etfrf1, Etl4, Etnk1, Etnk2, Ets1, Ets2, Etv1, Etv3, Etv4, Etv5, Etv6, Eva1b, Eva1c, Evc, Evi5, Evi5l, Evl, Evpl, Evx2, Ewsr1, Exd1, Exd2, Exo1,
Exo5, Exoc1, Exoc3l, Exoc5, Exoc6, Exoc6b, Exoc7, Exoc8, Exog, Exosc1, Exosc10, Exosc2, Exosc3, Exosc4, Exosc5, Exosc7, Exosc8, Ext1, Ext2, Extl2, Extl3, Eya1, Eya2, Eya3, Ezh1,
Ezh2, Ezr, F11r, F2r, F2rl1, F3, F5, F8, F830045P16Rik, F930015N05Rik, Faah, Faap100, Faap20, Faap24, Fabp3, Fadd, Fads1, Fads3, Faf1, Faf2, Fah, Fahd1, Fahd2a, Faim, Fam107a,
Fam107b, Fam110a, Fam110b, Fam110c, Fam110d, Fam114a2, Fam117a, Fam117b, Fam120b, Fam120c, Fam124a, Fam124b, Fam131b, Fam133b, Fam135a, Fam13a, Fam13b, Fam13c, Fam149b, Fam151b, Fam161a, Fam161b, Fam162a, Fam167a, Fam167b,
Fam168a, Fam168b, Fam169a, Fam171a1, Fam171a2, Fam174a, Fam174b, Fam178b, Fam180a, Fam181b, Fam185a, Fam187b, Fam193a, Fam193b, Fam199x, Fam204a, Fam216a, Fam217b, Fam219a, Fam219b, Fam220a, Fam221a, Fam221b, Fam222a, Fam222b,
Fam227a, Fam227b, Fam229a, Fam229b, Fam234a, Fam234b, Fam241a, Fam32a, Fam3a, Fam3c, Fam43a, Fam50a, Fam50b, Fam53a, Fam53b, Fam53c, Fam72a, Fam76a, Fam78a, Fam78b, Fam89a, Fam8a1, Fam90a1b, Fam91a1, Fam98a,
Fam98b, Fan1, Fancc, Fancd2os, Fance, Fancf, Fancg, Fanci, Fancl, Fank1, Fap, Far1, Farp1, Farp2, Farsa, Farsb, Fasn, Fastk, Fastkd1, Fastkd5, Fat4, Fau, Fbf1, Fbh1, Fbl,
Fblim1, Fbln1, Fbln5, Fbn1, Fbn2, Fbrsl1, Fbxl12, Fbxl15, Fbxl17, Fbxl18, Fbxl19, Fbxl2, Fbxl20, Fbxl3, Fbxl4, Fbxl5, Fbxl6, Fbxl7, Fbxl9, Fbxo10, Fbxo11, Fbxo15, Fbxo16, Fbxo21, Fbxo22,
Fbxo24, Fbxo25, Fbxo27, Fbxo28, Fbxo3, Fbxo30, Fbxo31, Fbxo32, Fbxo33, Fbxo34, Fbxo36, Fbxo38, Fbxo4, Fbxo40, Fbxo42, Fbxo44, Fbxo45, Fbxo46, Fbxo47, Fbxo48, Fbxo5, Fbxo6, Fbxo7, Fbxo9, Fbxw11,
Fbxw17, Fbxw2, Fbxw4, Fbxw5, Fbxw7, Fbxw8, Fbxw9, Fcer1g, Fcf1, Fcgrt, Fcho2, Fchsd2, Fcsk, Fdft1, Fdps, Fdx1, Fdx2, Fdxacb1, Fdxr, Fech, Fem1a, Fem1b, Fen1, Fermt1, Fermt2,
Ferry3, Fez2, Fezf1, Fgd4, Fgd5, Fgd6, Fgf1, Fgf11, Fgf15, Fgf18, Fgf2, Fgf20, Fgf21, Fgf22, Fgf7, Fgf9, Fgfbp1, Fgfbp3, Fgfr1, Fgfr1op2, Fgfr2, Fgfrl1, Fggy, Fgl2, Fh1,
Fhdc1, Fhip1b, Fhip2a, Fhip2b, Fhit, Fhl2, Fhl4, Fhl5, Fhod1, Fhod3, Fibp, Ficd, Fig4, Fign, Fignl1, Filip1, Filip1l, Fip1l1, Fis1, Fitm2, Fiz1, Fkbp10, Fkbp14, Fkbp15, Fkbp1a,
Fkbp1b, Fkbp3, Fkbp4, Fkbp5, Fkbp7, Fkbp8, Fkbp9, Fkrp, Fktn, Flad1, Flcn, Fli1, Flna, Flnb, Flot1, Flot2, Flrt2, Flrt3, Flvcr1, Flvcr2, Flywch1, Flywch2, Fmc1, Fmn1, Fmnl1,
Fmnl2, Fmnl3, Fmo2, Fmo4, Fmo5, Fn1, Fn3krp, Fnbp1, Fnbp1l, Fnbp4, Fndc11, Fndc3b, Fndc3c1, Fnip1, Fnip2, Fnta, Fntb, Focad, Fos, Fosl2, Foxa2, Foxa3, Foxb1, Foxc2, Foxf1,
Foxh1, Foxj1, Foxj2, Foxj3, Foxk1, Foxk2, Foxn2, Foxn3, Foxo4, Foxo6, Foxp1, Foxq1, Foxred1, Foxred2, Fpgs, Fpgt, Fra10ac1, Fras1, Frat1, Frat2, Frem1, Frem2, Frg1, Frg2f1, Frk,
Frmd4a, Frmd4b, Frmd6, Frmpd1, Frrs1l, Frs2, Frs3, Fry, Fryl, Frzb, Fscn1, Fsd1l, Fshr, Fsip1, Fst, Fstl1, Fstl3, Fth1, Ftl1, Fto, Ftsj1, Ftsj3, Fubp1, Fubp3, Fuca1,
Fundc1, Fundc2, Fuom, Fus, Fut10, Fut4, Fut8, Fuz, Fv1, Fxr1, Fxr2, Fxyd1, Fxyd3, Fxyd4, Fyco1, Fyn, Fyttd1, Fzd1, Fzd10, Fzd2, Fzd3, Fzd4, Fzd5, Fzd6, Fzd7,
Fzd8, Fzd9, Fzr1, G2e3, G3bp1, G3bp2, G6pc3, G6pdx, Gaa, Gab1, Gab2, Gabarap, Gabarapl1, Gabarapl2, Gabbr1, Gabpa, Gabpb1, Gabpb2, Gabrb2, Gabrb3, Gabre, Gad2, Gadd45a, Gadd45b, Gadd45g,
Gadd45gip1, Gak, Galc, Gale, Galk1, Galk2, Galns, Galnt1, Galnt10, Galnt18, Galnt2, Galnt3, Galnt4, Galr3, Galt, Gamt, Gan, Ganab, Ganc, Gap43, Gapdh, Gapvd1, Gar1, Garem1, Garin1a,
Garin1b, Garin5a, Garre1, Gars1, Gart, Gas1, Gas2, Gas2l3, Gas6, Gas7, Gask1a, Gata2, Gata6, Gatad1, Gatad2a, Gatad2b, Gatb, Gatc, Gatd1, Gatd3a, Gba1, Gba2, Gbe1, Gbf1, Gbp10,
Gbp2, Gbp4, Gbp5, Gbp9, Gbx2, Gca, Gcat, Gcc1, Gcdh, Gch1, Gck, Gckr, Gclc, Gclm, Gcn1, Gcnt1, Gcnt2, Gcsh, Gda, Gdap2, Gde1, Gdf10, Gdf11, Gdf7, Gdi1,
Gdpd1, Gdpd5, Gdpgp1, Gem, Gemin2, Gemin4, Gemin5, Gemin7, Gen1, Get1, Get3, Get4, Gfap, Gfer, Gfm1, Gfm2, Gfod1, Gfod2, Gfpt1, Gfpt2, Gfra2, Gfra4, Gfus, Gfy, Gga1,
Gga3, Ggact, Ggct, Ggcx, Ggh, Ggn, Ggnbp1, Ggnbp2, Ggps1, Ggt6, Ggt7, Ggta1, Gh, Ghdc, Ghr, Ghrh, Gid4, Gid8, Gigyf2, Gimap6, Gimap9, Gin1, Ginm1, Gins1, Gins2,
Gins3, Gins4, Gipc1, Gipc3, Gipr, Git1, Git2, Gjb1, Gjc1, Gjc2, Gjd3, Gk, Gk5, Gkap1, Gla, Glb1, Glb1l, Glce, Gle1, Glg1, Gli1, Gli2, Glipr1, Glipr2, Glis1,
Glis2, Glis3, Glmn, Glmp, Glo1, Glod4, Glra1, Glrb, Glrx, Glrx2, Glrx5, Gls, Gls2, Glt28d2, Gltp, Glud1, Glul, Glyr1, Gm10190, Gm10203, Gm10277, Gm10295, Gm10300, Gm10306, Gm10392,
Gm10447, Gm10563, Gm10643, Gm10644, Gm10699, Gm10715, Gm10717, Gm10719, Gm10720, Gm10722, Gm10735, Gm10762, Gm10778, Gm10800, Gm10840, Gm10941, Gm10961, Gm11042, Gm11110, Gm11168, Gm11175, Gm11627, Gm11992, Gm12830, Gm13889

Transcription factor: Sox17 (SRY (sex determining region Y)-box 17)
